Organism: Dictyostelium discoideum
Source: Gene Ontology annotations
Aspect: cellular component
Evidence codes: IBA biological aspect of ancestor; IEA electronic annotation; ISS sequence or structural similarity

Genes annotated directly (3):
- imp4 (U3 small nucleolar ribonucleoprotein protein): part of, ISS; IBA; IEA
- mpp10 (U3 small nucleolar ribonucleoprotein): part of, IEA; ISS; IBA
- imp3 (U3 small nucleolar ribonucleoprotein protein): part of, ISS; IBA

GO term: Mpp10 complex
A protein complex that forms a subcomplex of the 90S preribosome. In S. cerevisiae, it is composed of Mpp10p, Imp3p and Imp4p.
Identifier: GO:0034457
Parent terms: is a nuclear protein-containing complex; part of nucleolus; part of 90S preribosome
